Organism: Mus musculus
Source: CellMarker 2.0
Tissue: Embryo
Condition: normal

Marker genes (6):
- Syt13 (synaptotagmin XIII): experiment (PMID 30787437)
- Dcx (doublecortin): experiment (PMID 30581079)
- Ptprr (protein tyrosine phosphatase receptor type R): experiment (PMID 30787437)
- Shox2 (SHOX homeobox 2): experiment (PMID 30787437)
- Pcbp3 (poly(rC) binding protein 3): experiment (PMID 30787437)
- Pou4f1 (POU domain, class 4, transcription factor 1): experiment (PMID 30581079)

Cell type: Sensory neuron, Embryo
Cell Ontology: CL:0000101
Papers: Identification of Embryonic Neural Plate Border Stem Cells and Their Generation by Direct Reprogramming from Adult Human Blood Cells. Cell stem cell 2019 (PMID 30581079) | The single-cell transcriptional landscape of mammalian organogenesis. Nature 2019 (PMID 30787437)
